GO term: transcription initiation-coupled chromatin remodeling
Species: Candida tropicalis MYA-3404
Database: Gene Ontology annotations
Description: An epigenetic mechanism of regulation of gene expression that involves chromatin remodeling to capacitate gene expression by either modifying the chromatin fiber, the nucleosomal histones, or the DNA.
Identifier: GO:0045815
Synonyms: chromatin-mediated maintenance of transcription; epigenetic maintenance of chromatin in transcription-competent conformation; maintenance of chromatin in transcription-competent conformation; transciptional initiation-coupled chromatin remodeling; transcription initiation coupled chromatin remodeling; transcription initiation coupled chromatin remodelling
Parent terms: is a positive regulation of gene expression, epigenetic; part of transcription initiation at RNA polymerase II promoter
Aspect: biological process
Evidence codes: IEA electronic annotation

Genes annotated directly (2):
- NGG1 (histone acetyltransferase): acts upstream of or within, IEA
- GCN5 (histone acetyltransferase): acts upstream of or within, IEA
